Organism: Homo sapiens
Source: Gene Ontology annotations
Aspect: biological process
Evidence codes: IBA biological aspect of ancestor; IDA direct assay; IEA electronic annotation; ISA sequence alignment; ISS sequence or structural similarity; TAS traceable author statement

Genes annotated directly (6):
- NEXMIF (neurite extension and migration factor): involved in, IBA
- CX3CL1 (C-X3-C motif chemokine ligand 1): involved in, TAS PMID:24352739
- TNN (tenascin N): involved in, ISA PMID:12812753
- ADGRG1 (adhesion G protein-coupled receptor G1): involved in, ISS; IEA
- SRGAP2 (SLIT-ROBO Rho GTPase activating protein 2): involved in, IDA PMID:22559944
- COL3A1 (collagen type III alpha 1 chain): involved in, ISS; IEA

GO term: negative regulation of neuron migration
Any process that stops, prevents or reduces the frequency, rate or extent of neuron migration.
Identifier: GO:2001223
Synonyms: negative regulation of neuron chemotaxis; negative regulation of neuronal migration
Parent terms: is a negative regulation of cell migration; is a regulation of neuron migration
Regulates: negatively regulates neuron migration
